# GO0050900 leukocyte migration

Organism: Rattus norvegicus
Source: miEAA, miRWalk GO mature

microRNAs (1):
rno-miR-494-3p
